# TG(16:0/16:0/22:6(4Z,7Z,10Z,13Z,16Z,19Z))[iso3]

Organism: Homo sapiens
Source: Harmonizome dataset HMDB Metabolites of Enzymes
Set type: metabolite
Association: protein-metabolite associations by manual literature curation
Measurement: association by literature curation

Genes (26):
APOC2, CEL, CES1, DGAT1, DGAT2, GPAT3, LIPC, LIPE, LIPF, LIPG, LPL, MGLL, MOGAT1, MOGAT2, MOGAT3, MTTP, P4HB, PLB1, PLIN4, PNLIP, PNLIPRP1, PNLIPRP2, PNLIPRP3, PNPLA2, PNPLA3,
PNPLA4

Link: http://www.hmdb.ca/metabolites/HMDB10418
